regulation of trophoblast cell migration
Sus scrofa, Gene Ontology annotations

Any process that modulates the frequency, rate or extent of trophoblast cell migration.

Identifier: GO:1901163
Parent terms: is a regulation of cell migration
Regulates: regulates trophoblast cell migration
Child terms with annotated genes: negative regulation of trophoblast cell migration (6); positive regulation of trophoblast cell migration (4)
Aspect: biological process
Evidence codes: IEA electronic annotation

Genes annotated directly (1):
- YTHDF3 (YTH N6-methyladenosine RNA binding protein F3): involved in, IEA

Further genes annotated to more specific terms (10):
- ACVR1B (activin A receptor type 1B)
- ACVR1C (activin A receptor type 1C)
- ARHGDIB (Rho GDP dissociation inhibitor beta)
- CALR (calreticulin)
- GJA1 (gap junction protein alpha 1)
- NODAL (nodal growth differentiation factor)
- SMURF2 (SMAD specific E3 ubiquitin protein ligase 2)
- SYDE1 (synapse defective Rho GTPase homolog 1)
- TIMP1 (TIMP metallopeptidase inhibitor 1)
- VEGFA (vascular endothelial growth factor A)
